abilities
Homo sapiens, Harmonizome dataset GeneRIF Biological Term Annotations

Set type: biological term
Association: gene-biological term associations from literature-supported statements describing functions of genes
Measurement: association by literature curation

Genes (105):
TOP2A, MET, BLM, GTF2IRD2, MMP13, ESR2, MIR134, CAMK1, KIAA0319, CTAG1B, BBC3, RAB39B, APOBEC3H, MIR16-1, MIR148A, PPARG, ERG, POU5F1, TGFB1, COMT, POLL, MIR194-1, MIR138-1, SEMA5A, BCL2L1,
ACKR4, ESR1, NEWENTRY, MIR21, MIR194-2, DNAAF4, DRD2, MMP9, PDE4B, SYNJ2, DCDC2, ERBB2, BAK1, CXCL1, SOX9, TSG101, CD24, VCP, SIRT2, TP53AIP1, MAGI3, ISG15, TFRC, DRD4, PLAU,
MIR215, NCOR2, SNAI2, GABBR2, TIMP1, MAPK14, SOD1, ME1, NLGN4X, ABCC6, BMPR2, MCL1, MIR127, DEK, CLIP1, NME1, HMGB1, LPAR3, BDNF, HTR2A, BAX, PHF8, DCX, MIR203A, TEK,
NGFR, MTDH, CD44, TP53, SKP2, BMI1, NQO2, OCLN, MDM2, APP, S100B, RAP2B, BCL2, UBE2E1, RAB25, SMS, MKI67, PAK2, DAOA, MIR222, RUNX3, ADAM22, FOXL2, IL17A, BCL2L10,
PTK6, BID, EGFR, ANKK1, MIR192
